Organism: Homo sapiens
Source: Enrichr library Virus-Host PPI P-HIPSTer 2020
Set type: human proteins that interact, or are predicted to interact, with a virus or viral protein
Resource: http://phipster.org/

Genes (10):
BRCA1, COQ7, GRB2, SFN, YWHAB, YWHAE, YWHAG, YWHAH, YWHAQ, YWHAZ

Set: Murray Valley encephalitis virus NS5
